Gene set: telencephalon diencephalon boundary
Species: Danio rerio
Database: FishEnrichr library Anatomy GeneRIF Predicted zscore
Set type: genes predicted for the term from their co-expression with genes already linked to it

Genes (39):
- asic2 (acid sensing ion channel subunit 2)
- cdx1a (caudal type homeobox 1a)
- cdx1b (caudal type homeobox 1 b)
- crabp2b (cellular retinoic acid binding protein 2, b)
- ctnnb1 (catenin beta 1)
- draxina (dorsal inhibitory axon guidance protein a)
- emx3 (empty spiracles homeobox 3)
- fgf1a (fibroblast growth factor 1a)
- fgf5 (fibroblast growth factor 5)
- hsp70.3 (heat shock cognate 70-kd protein, tandem duplicate 3)
- irx1b (iroquois homeobox 1b)
- irx3a (iroquois homeobox 3a)
- irx3b (iroquois homeobox 3b)
- kif7 (kinesin family member 7)
- lhx9 (LIM homeobox 9)
- lmx1bb (LIM homeobox transcription factor 1, beta b)
- mul2 (mitochondrial E3 ubiquitin protein ligase 2)
- myod1 (myogenic differentiation 1)
- ndr2 (nodal-related 2)
- npas4l (neuronal PAS domain protein 4 like)
- nphs1 (NPHS1 adhesion molecule, nephrin)
- nr5a1a (nuclear receptor subfamily 5, group A, member 1a)
- nrarpb (NOTCH regulated ankyrin repeat protein b)
- pax3b (paired box 3b)
- pcdh15a (protocadherin-related 15a)
- pth4 (parathyroid hormone 4)
- robo3 (roundabout, axon guidance receptor, homolog 3 (Drosophila))
- rxfp1 (relaxin family peptide receptor 1)
- sim1a (SIM bHLH transcription factor 1a)
- snai1b (snail family zinc finger 1b)
- sox17 (SRY-box transcription factor 17)
- spred2b (sprouty related EVH1 domain containing 2b)
- stmn4 (stathmin-like 4)
- tcf7l2 (transcription factor 7 like 2)
- vgll4a (vestigial-like family member 4a)
- zic2a (zic family member 2 (odd-paired homolog, Drosophila), a)
- zic2b (zic family member 2 (odd-paired homolog, Drosophila) b)
- zic3 (zic family member 3 heterotaxy 1 (odd-paired homolog, Drosophila))
- znfl1 (zinc finger-like gene 1)
